# GW441756 hydrochloride

Organism: Homo sapiens
Source: DSigDB
Evidence: kinase inhibitor profiling, MRC panel

Targets (3):
- FLT1 (fms related receptor tyrosine kinase 1): 13.0% of control activity at 1.00uM
- IRAK4 (interleukin 1 receptor associated kinase 4): 15.0% of control activity at 1.00uM
- NTRK1 (neurotrophic receptor tyrosine kinase 1): 14.0% of control activity at 1.00uM
